# Carotid artery calcification

Organism: Homo sapiens
Source: Human Phenotype Ontology gene annotations

An accumulation of calcium and phosphate in arteries with mineral deposits in the intimal or medial layer of the vessel wall in a carotid artery.

Genes with this phenotype in their diseases (2):
- ENPP1 (ectonucleotide pyrophosphatase/phosphodiesterase 1): arterial calcification, generalized, of infancy, 1 (OMIM:208000, 2/2)
- ABCC6 (ATP binding cassette subfamily C member 6): arterial calcification, generalized, of infancy, 1 (OMIM:208000, 2/2)

Identifier: HP:0031314
Parent terms: is a Arterial calcification
